Signature: Intestine_Vecchi07_1024genes
Species: Homo sapiens
Database: GeneSigDB
Description: Supplementary Table 5. 1024 Probe Sets differentially expressed between NOR (n=16) and EGC (n=9) samples  (FC>2 and Welch's approximate t-test  p-value cutoff 0.05  multiple testing correction: Benjamini and Hochberg False Discovery Rate)
Tissue: Intestine
Study organism: Human
Platform: affy_U133A
Source paper: PMID 17297478, SuppTable51

Genes (816):
SNORD14E, ENTPD3, TPCN2, AC104699.1, GUCY2C, DPP3, ALDH6A1, IL2RB, AATF, BARD1, CASQ2, MRTO4, PLP1, STK31, RGS13, AL359259.1, PLPP3, HLF, NR3C2, ZFP41, THOC3, TENT5C, GPER1, GREM2, RBPMS2,
NASP, ITGA2, PARPBP, RP3-406P24.1, GKN2, MRPS10, LDB3, XXBAC-BPG246D15.9, SOBP, FAM30A, MTFR2, DPT, BEX1, AC069257.9, NOX5, FOSL1, ATP10B, RFC3, HOXC6, IFI6, NR3C1, TMPRSS4, SLC26A7, LIFR, H19,
RP11-267J23.4, PRDM16, PSMB8, MT1X, BID, FBXO32, MEP1B, CEP72, RBP2, GHR, ASPA, ELAPOR1, PELI2, TRMT6, RP1-170O19.21, TSC22D3, ADIPOQ, DSCC1, PROX1, TFAP2A, NLRP7, NSUN5, STK4, KLF9, ZNF277,
RP9, SHANK3, BMS1, KCNE2, MAP7D2, GGH, JPH1, GPRC5A, TUBA4A, CCR2, RBM19, CTSS, GPM6B, AURKA, ZNF792, CLTRN, GDF15, CALML4, WDR77, ADAM28, SCARA5, APEX2, NUSAP1, CTSB, HSPB1,
KLHL21, NME1-NME2, MAGEH1, MRPS16, TNFRSF17, TMPRSS15, OMD, CHEK1, DEPDC1, UPP1, SLC28A3, AFF3, CENPM, MATR3, IGLL5, S100A11, ASCL2, ENTPD5, EBF1, ARHGAP8, INTS2, SNRPD1, NME5, MT1H, RCAN2,
CDR2L, SPIN4, C8orf33, XPO5, SLC1A2, TRIM47, ADA, PCK2, GAS1, ITIH5, TMEM47, NOP16, DCAF13, IFITM2, GADD45B, ABAT, MACC1, MCM5, POP7, ARHGAP24, TBCB, SPMIP6, ARRDC4, JAM2, ATP11A,
UGT2B17, DNAAF4, ADAT2, TRIP13, ALYREF, MUC4, CDH17, NEK3, RIMS3, FUBP1, RGMB, JPT2, TPM1, TM4SF1, PRELID1, MTCH2, KCNMB2, AC233264.4, LRRC17, DMD, ILDR1, AOPEP, PKD2L2, SMARCA4, SHISA3,
PITPNB, COQ6, TACSTD2, PTRH1, LIPF, ZNF511, ATG16L1, EIF3B, DNER, HNRNPU, GSTCD, EML4, PGC, TMEM158, ERO1B, LRP8, CGNL1, FAM133B, SYT4, AJUBA, PCDH7, BEX5, MRPS17, CEP55, GC,
LAMC2, POSTN, MUC3A, FAM20B, ITM2A, CDC34, ZNF471, CHGA, MT1M, KIF4A, PCDH9, ATP5PF, SYNM, DUSP5, RP11-118B22.3, WDR72, CAVIN2, TRIO, SLC60A1, MYOF, SMARCE1, CKS1B, CHGB, NUP58, GIP,
MYG1, PWWP3B, PMS2P9, HMGB3, PUS7, KLK6, TMT1A, SAMD5, ATAD2, SLC6A8, BUB3, IGLC2, MAGI2, C7, GABARAPL3, FMO5, MSRB1, SEPTIN6, ACAA2, HOXA10, PPP2R3A, PHF20, E2F8, LONRF2, KRT7,
SERPINB5, HMGN5, PID1, CDC25B, TFAP2C, ZNF367, BYSL, LCN2, KRT18, CPLX1, SEMA4A, CITED2, CENPL, SIDT2, SLC15A1, MDFIC, ESCO2, UHRF1, IL15RA, NAA25, SST, INHBA, HSPB8, MAGEA3, TFRC,
PTTG1, MIPEP, PMEPA1, CLDN3, CLDN7, HPGD, SPTAN1, SULT1E1, LYAR, PGRMC1, IL17RB, KLK10, CENPF, IGHA1, CDC20, SLC28A2, COL7A1, TMC5, HHIP, FABP4, GINS4, CYBRD1, MYBL2, APOC3, ARMCX2,
AC109322.3, MCM10, UGT2B28, SLIT2, COL4A6, PRKACB, TMED9, PPOX, ARL5B, TALDO1, SFRP1, FAM3B, NUDCD1, ARPC4, CENPH, PDP1, PTPRZ1, CD9, FAM20A, PKD1P1, MELK, BUB1, PNOC, C16orf89, FGF2,
BIRC5, RP11-298C3.2, BPIFA1, PTGER3, VSTM2A, DTNA, PRMT1, KNL1, GRN, MAL, ATP4B, CYP2C18, RARRES1, POP1, CSTF3, RNF180, KIF9, SLAMF7, UBE2T, NPM1P22, MYEOV, CYP2C19, NAP1L2, RAD18, MUC13,
HMGB1, GCNT2, EIF4E3, ECT2, KCNE3, CCNB1, SLC2A2, MCTP1, NUP62CL, JCHAIN, STOX2, OVOL1, PDK4, CSPG5, E2F7, RORA, FAM50A, PRPF4, TRIM31, UBE2C, ZNF385B, MAOA, UBE2QL1, RUNX1, MAF,
MYB, KCNJ5, SLC2A12, GPSM2, PDGFD, DGKH, SFXN4, NUP155, STK3, NTRK3, POLD3, C19orf33, PGA5, CHRDL1, CDCA7, SKP2, SPART, LY9, RAB27A, GAD1, SVEP1, S100A10, AL928654.7, ECRG4, FUT9,
TRGC2, RRM2, SORBS2, SLC52A2, CKS2, PFDN2, ANLN, C6, TMED6, MRPS28, RAB9B, FANCD2, RPL8, GNAO1, CDCA5, SOD2, MYOC, ALDH1A2, UNC5D, SMARCA1, GTPBP4, IGKV1-13, SH3GL2, ADORA2B, NCAPG,
HSPH1, CXCL8, FHL1, RPS21, SPINK2, IFITM3, SMAD3, ACKR4, TK1, GLUL, LAMA2, DLGAP5, ADH1B, GRIP2, AIFM2, RACGAP1, DKC1, ALKAL2, GATA5, MAP9, IGHM, NEK2, F12, REG1A, RNF19B,
PALM2AKAP2, SOX2, PFKP, HSPE1, CFH, NSD2, SUSD4, PIEZO1, CCL5, IGLV3-25, ATP1A2, CAMK2N1, LEPR, HUS1, PFDN4, UCHL3, SHKBP1, KMT2E, TMEM45B, CKMT2, CEMIP, CLRN3, SCYL1, IRX3, ZNF592,
ALDH1A1, SULT2A1, KIF5C, EBNA1BP2, SPP1, ARMCX1, SACK1H, ST3GAL6, KCTD1, PTGDR2, NCAPG2, BCHE, ATP4A, KCNJ15, ID4, KLF5, ANP32E, PDSS1, ACE2, SAC3D1, ANGPT1, VPS50, NTN4, PCLAF, SMIM11,
AMPD1, RGS4, GSTA3, FOXA2, SNX24, APOA1, IL6R, SKA3, CEP85L, FANCI, NMU, NDNF, CNTN1, IRX2, FBXO31, PDZK1IP1, LARP6, CXCL3, LAPTM4B, AKR1C2, AP000347.4, STRIP2, TNRC18, CCT3, STAP1,
MT1F, CENPN, GNG7, TRA2A, UTP4, MMP3, RNF149, HMMR, THSD4, MAMDC2, PLN, CTNNB1, SPDL1, VLDLR, KLK7, MT1E, TIMM17A, S100A6, BRIP1, MFAP5, LPP, ASPM, CDCA2, NOP56, EXT1,
ESRRG, CENPW, SETBP1, NDC80, BOK, ANGPTL1, EPHB2, CLN8, SLC16A7, LMNB2, GABBR1, ALDH1L2, HMGA1, CNN1, EZH2, ENPP2, BNIP3, MTTP, XRCC4, DEPDC1B, CCNB2, KIT, PCDH20, CYP3A4, ST8SIA4,
EFNA4, CENPU, JPT1, KCNN4, SGO2, TOP2A, SLC36A4, COMMD5, IFITM1, KIF20A, KIF14, ITGA6, SCN7A, FAR2, NCBP2, PBLD, CYC1, MSX2, SBSPON, CDC6, SOSTDC1, BEND5, PRIMA1, POLR2G, NTPCR,
RRS1, KLF15, SCRIB, FIGNL1, SERPINI1, NLRX1, F13A1, RNLS, CHI3L1, PDCD6, ZNF703, WDR90, RBM42, SELENOP, MMP7, ISG15, PKIB, WIF1, PBK, CFTR, GTSE1, TMEM100, DHFR, ABHD11, ZIC2,
DNAJC6, CXCL1, GPX3, KANK4, AADAC, LIF, ADTRP, TRUB2, UBL3, AC124303.3, CSE1L, SOX6, VEPH1, TTLL7, MCM2, EFEMP1, TMEM68, FCRL5, KCNJ16, CPA2, FIGN, C14orf132, SPIDR, MYRIP, TPX2,
CDK6, CLDN2, SEMA4B, SRPX, FERMT1, CD79A, LAMA3, NUP93, ZNF117, GPR155, SCUBE2, STAMBPL1, ABHD10, LAMA5, EFTUD2, DAB1, PLIN1, SYNPO2, AQP4, ACOX2, KIF15, RPA3, MZT1, CCNE1, RAI2,
PSMA7, PDGFC, AMPH, GSPT2, CENPK, ANKRD10, CLDND1, AGO2, RP11-65F13.1, KDM1B, TCEAL2, ADRB2, GABRB3, PI3, IGKV1-37, GINS2, AL121833.1, ABHD12, TTK, SLC4A11, ABCA8, ADGRG2, RASGEF1A, MRPL13, SNRPN,
SMC4, AC024270.1, MCF2L, RETNLB, IER5L, P2RY14, NCAM1, CBLIF, CCNA2, SNURF, GSS, CDK12, ETNPPL, BUB1B, CTSV, RBMS3, FKBP5, GMPR, ASAH2B, IDH3B, CDH19, RNF123, ERBIN, SNRPB, ADGRL3,
ENO1, SCGB2A1, TMEFF2, EVI2B, SFR1, AGTR1, INA, CD36, XRCC5, FOXM1, TFDP1, ITPA, CYTIP, PTMA, ELL2, CDKN3, IQGAP3, POU2AF1, LACTB2, SULT1B1, MTHFD1L, CBX2, MCM4, ASS1, IDUA,
CYP2C9, ZWINT, CXCL12, CLDN1, SNX5, RUVBL2, NDUFA10, PCBD1, CDK1, AC129778.7, DHX8, UGT2B15, CFL2, AC091736.5, PRC1, IGKC, VARS1, LYVE1, SLC39A4, WRNIP1, FEN1, PRKD3, CWH43, GINS1, GSTA1,
CPE, BEX2, NTN3, RAD54B, CYP1B1, RP11-1280I22.1, DTL, CKAP2, CXCL5, CLDN10, NUF2, NELFCD, PLLP, RUMY1, KIF18B, MKI67, SLC39A10, SLC18A2, FAM107A, CENPA, MAD2L1, MANEA, RAD51AP1, ECHDC3, NEXMIF,
BMPR1B, CD302, MARVELD3, JUP, SSTR1, SHQ1, BRCA1, ZDHHC11, PLCXD3, LDHB, CDH3, CLU, GKN1, DLEU2, MIR106B, AC007967.3
